GO term: proteasome localization
Species: Canis lupus familiaris
Database: Gene Ontology annotations
Description: Any process in which the proteasome is transported to, or maintained in, a specific location.
Identifier: GO:0031144
Synonyms: establishment and maintenance of proteasome localization; proteasome localisation
Parent terms: is a protein-containing complex localization
Aspect: biological process
Evidence codes: IEA electronic annotation

Genes annotated directly (2):
- AKIRIN2 (akirin 2): involved in, IEA
- IPO9 (importin 9): involved in, IEA
